# death receptor activity

Organism: Sus scrofa
Source: Gene Ontology annotations
Aspect: molecular function
Evidence codes: IBA biological aspect of ancestor; IEA electronic annotation

Combining with an extracellular messenger (called a death ligand), and transmitting the signal from one side of the plasma membrane to the other to initiate apoptotic or necrotic cell death.

Genes annotated directly (4):
- NGFR (nerve growth factor receptor): enables, IBA; IEA
- LOC100624226 (tumor necrosis factor receptor superfamily member 10A): enables, IEA
- A0A4X1T5V1: enables, IBA
- LOC100737977 (tumor necrosis factor receptor superfamily member 10A): enables, IEA

Further genes annotated to more specific terms (6):
- TNFRSF1A (TNF receptor superfamily member 1A)
- TNFRSF1B (TNF receptor superfamily member 1B)
- TNFRSF4 (TNF receptor superfamily member 4)
- TNFRSF11A (TNF receptor superfamily member 11a)
- FAS (Fas cell surface death receptor)
- TNFRSF18 (TNF receptor superfamily member 18)

Identifier: GO:0005035
Parent terms: is a transmembrane signaling receptor activity
Child terms with annotated genes: tumor necrosis factor receptor activity (6)
